Disease: Malignant neoplasm of lower lobe, bronchus or lung
Species: Homo sapiens
Database: DisGeNET, all sources
UMLS: C0153492
Class: Neoplastic Process

Score 0.1 to 0.3 (7):
FGF9, FOXM1, HP, KRAS, PTGS2, ROBO1, XPC
